Organism: Homo sapiens
Source: Enrichr library ProteomicsDB 2020
Set type: proteins with high abundance in a cell line or tissue by mass spectrometry
Resource: https://www.proteomicsdb.org/

Genes (598):
MRPL23, MAPKAPK3, CKMT1B, STX5, LRRC8E, DPP7, RCOR1, POLL, KIF20B, SNX27, ALDH7A1, ARRDC1, RABIF, TAF9, GTF2IRD1, RPS20, PDSS2, PSMB2, DOP1B, KHK, XPO1, PRPSAP1, PATZ1, IRAK1, RASA1,
PYCR1, PON2, LATS1, SLC5A6, SCFD1, DHRS4, STRN3, VAPB, PRMT3, CPT1A, ZBTB2, PRMT6, FLYWCH2, HMG20B, LMAN2, ADSL, SEPTIN2, DIP2C, LIN9, SEC24B, CTBP2, TSKU, PSMB5, SELENOI, BOLA1,
GOT1, GDAP2, MID1IP1, NUBPL, SLC31A1, BDH1, PCBD1, RPS6KA5, DHCR7, PABPC1, PPM1L, CEP164, GALC, CERS2, HEATR6, FBXL18, TTC21B, G6PD, TAX1BP3, IPO11, PEX1, SLC7A6, EDEM3, SLC35E1, ZNF516,
GXYLT1, PEBP1, VPS35, PIP4K2C, LETMD1, MRPL12, SLC44A2, FKBP2, SURF4, FBXO11, GAN, RARS1, TMED2, ERCC2, PTGFRN, TMEM41B, GNPNAT1, BKGD, MAP2K3, DCAF5, KDELR2, SDSL, KDM1B, RPLP1, ZFP36L2,
SYPL1, RP9, SUCLG1, ARL2BP, NRCAM, PRDX4, RHBDF2, CBFA2T2, HACL2, ZFTRAF1, COQ6, ZDHHC13, DERL1, FAM120C, ANXA9, GGPS1, TNC, DUSP23, NIF3L1, TM9SF3, TYW1, MAN2A1, SPNS1, AKR7A3, EEF1A2,
EVI5, TUBB4A, MYG1, STIM2, CA12, NIPSNAP3A, ATG101, TRMU, ACAT2, VPS13D, CANT1, ITIH2, EBP, NME4, PGM3, SSH3, ECI1, SMPD2, NDUFA6, NAGLU, ITGB8, PSMD11, MTHFD1, CCNT2, NIPSNAP1,
KLHDC4, SIK2, TMEM205, PPP2R5C, MCTS1, NANS, CYP20A1, ETFA, TEP1, IP6K1, ALDOA, HDAC8, TRIM3, UBQLN1, ARHGEF16, NDUFA1, TADA2B, CLDN3, POSTN, VPS26A, STARD13, PPT1, NME3, ARFIP1, SMPD1,
LMTK2, GOLGA1, PPP1R3D, OCRL, COG7, DUS1L, CCDC134, TIGAR, CDK16, MT-ND4, XPO5, OLA1, IGF1R, BCAS1, HSPBP1, DTYMK, RPN2, PTPA, MAGED1, FOXA1, BCOR, TATDN1, ADSS1, ALG8, CLPTM1L,
MIS18BP1, POP4, MLYCD, B3GNT2, IPO4, TRPS1, KDM6A, PKP3, AP1M2, VPS37C, SCYL2, DHTKD1, SPR, SELENOT, NFIA, UMPS, S100A16, EEF1E1, GLRX2, SLC25A16, RHPN2, DAG1, UQCRC2, ZHX1, TOR1AIP2,
HINT1, MMGT1, CASKIN2, SORD, SULT1A1, ARF1, IMPDH2, COPA, DDT, SLC25A15, APMAP, MYC, SRM, CLTC, KBTBD4, SLC25A17, CAND1, ATIC, SNAPC1, POLR3F, ANKRD28, ATG2A, PHGDH, MAML1, MAPK3,
LMF2, REST, ATP5MF, SNX14, TECR, OTUB1, SLC4A2, SDF2L1, NRBP1, TRIM59, ATP5PB, SEC16A, HID1, ISOC2, MRPL57, PSMA2, ARNT, MRPS14, PYCR3, VPS45, LENG9, COMMD10, PCMT1, NEBL, UBE3B,
GET3, DCXR, POLE2, PLXNA2, NUDT8, PHF12, MLPH, PRR14L, HSDL1, GORASP1, CETN2, SLC7A8, PGP, FCER1G, GRAMD4, PDPK1, ERMP1, MPC2, ABHD12, SFXN4, HSPA13, NSMCE2, FOXRED2, TPCN1, NRAS,
MMACHC, GPRC5C, LPIN3, USP40, BARD1, TBX3, MACROD1, SLC61A1, STC2, FAM91A1, GAA, TUFT1, CNIH4, RPL31, NHERF2, CLN6, FAAP100, VGLL4, GDI2, B4GALT7, MRPS17, CLIC3, ABAT, GSTT1, SERPINF1,
GANAB, LGALS8, ALDH6A1, LYST, MAZ, AKR7A2, SETD7, TRIM36, SPA17, NEDD4, DLD, HPRT1, GPD1L, EDC4, ESD, RPP14, DMXL2, ULK3, COG1, RALGAPA2, IFITM3, AGR2, DYM, RTN4IP1, PPA2,
GRB2, HSP90AA5P, ITPK1, SEMA4C, PYGM, NCOA4, MED13, MED27, YIPF3, ALDH4A1, ATP6V1F, C6orf89, ADAT1, RSAD1, HDAC3, TRPM4, MIMS2, GIPC2, PCGF3, EPHX1, ISOC1, GALNT6, FKBP3, GDI1, BRIP1,
NAAA, MOCS2, MED9, MVK, TRERF1, NDEL1, APPBP2, MRPL13, HACD3, STK11IP, LARP6, STIP1, PCK2, OTUD6B, EPC1, SHPRH, MCCC2, HSPB1, RNPEP, NMD3, GALNT3, PSMB3, NISCH, AK6, XXYLT1,
ST3GAL1, CDC23, ABCF2, MB, PC, ATP6AP1, OSBPL2, PSMA3, CYB5R1, POLI, CLN3, TUBA1C, PRPSAP2, SERPINH1, RPL30, UBOX5, GLB1, TMEM132A, ARHGAP35, FOXP1, UBR3, STBD1, PHF21A, TNPO2, ERP29,
AZGP1, CDR2L, PSMD2, TRMT61A, NQO1, SELENBP1, SEC13, RPL19, ANGEL2, KATNAL2, PRODH, TPD52L1, NAA20, DNPEP, ARFIP2, HADH, MAN1B1, FBP1, PCYOX1, FUCA2, ARHGAP39, SLC25A10, S100A13, TNRC18, PTGES3,
UBQLN4, TPBG, TMEM161A, LACTB2, LRRC8D, KIF18A, PLCG1, PSMG4, GSTZ1, FUT8, DTD2, CARHSP1, FUNDC1, RPP40, PICK1, SEPHS2, CSPP1, GFUS, MPZL1, IRS1, MST1R, MAN1A2, PPP1CA, TSPYL2, WWOX,
LSG1, RPS10, PYGO2, MRPS35, PIK3CA, TSEN15, RDH10, SEL1L, COMT, PIKFYVE, COPS2, MANSC1, GINS2, TTLL12, PREB, CKB, NHERF1, DYNC1I1, ZDHHC17, ABCA13, MRPL14, MDP1, ADISSP, SLC7A2, EPB41L5,
ABCA3, NR2C2AP, EPHB4, HOOK2, STUB1, RAB1B, ARFGEF3, PDCD2, COMMD3, NANP, RPL4, ANKRD16, GNB1L, TOR1B, PDK2, ANKRD52, BCAS2, BID, MTMR10, YIPF6, QSOX1, ADI1, PCBP2, CELSR2, ABHD11,
PRKAG2, RPL23, INPP4B, ERAL1, BPNT1, SENP6, MED26, NUDC, SUSD2, GAMT, BCKDK, RPL23A, DIP2A, EEF1G, FASN, TSPAN15, PPP1R37, PDCD6, DDX6, UBE2Z, GRHL2, SGPL1, CKS1B, SERPINA7, RPP25L,
GPI, IGSF3, ABRACL, TRIM33, TMEM62, PEX13, TTPAL, DMD, UQCR11, NPEPPS, TMEM39A, SRXN1, NAA50, REEP6, RBM38, CASZ1, CCDC22, HSP90AB4P, DAP3, XYLT2, RO60, MRPL16, BLVRB, MRPS25, TGFBR1,
GCHFR, STXBP6, SERPIND1, RPL29, SH2D3A, PSMD6, AHDC1, THEM6, ITIH3, CRAT, EPN3, MRPL4, RGL2, CREG1, GOSR2, HDDC2, C8orf82, HSD17B10, TXNRD2, IAH1, POFUT1, MAPK13, COPS6

Gene set: Breast MCF-7 BTO:0000093 MDAMB453 R3-2
